CORONARY ARTERY CALCIFICATION
Homo sapiens, Enrichr library GWAS Catalog 2025

Set type: genes mapped to variants associated with a trait
Resource: https://www.ebi.ac.uk/gwas

Genes (52):
- NRG1 (neuregulin 1)
- LRP6 (LDL receptor related protein 6)
- GRIN3A (glutamate ionotropic receptor NMDA type subunit 3A)
- SORCS2 (sortilin related VPS10 domain containing receptor 2)
- LARGE1 (LARGE xylosyl- and glucuronyltransferase 1)
- ATXN3 (ataxin 3)
- CDKN2B (cyclin dependent kinase inhibitor 2B)
- WDR33 (WD repeat domain 33)
- ZNF383 (zinc finger protein 383)
- CAPS2 (calcyphosine 2)
- KLF6 (KLF transcription factor 6)
- COL4A2 (collagen type IV alpha 2 chain)
- CACNA2D3 (calcium voltage-gated channel auxiliary subunit alpha2delta 3)
- FBXO3 (F-box protein 3)
- BLOC1S5 (biogenesis of lysosomal organelles complex 1 subunit 5)
- LYSMD4 (LysM domain containing 4)
- EEF1E1 (eukaryotic translation elongation factor 1 epsilon 1)
- PHACTR1 (phosphatase and actin regulator 1)
- KCNQ3 (potassium voltage-gated channel subfamily Q member 3)
- SUCLG1 (succinate-CoA ligase GDP/ADP-forming subunit alpha)
- RIT2 (Ras like without CAAX 2)
- UTP20 (UTP20 small subunit processome component)
- ARMH3 (armadillo like helical domain containing 3)
- ERBB4 (erb-b2 receptor tyrosine kinase 4)
- CACNA1E (calcium voltage-gated channel subunit alpha1 E)
- CDKN2A (cyclin dependent kinase inhibitor 2A)
- SOX9 (SRY-box transcription factor 9)
- CCDC157 (coiled-coil domain containing 157)
- ALDH8A1 (aldehyde dehydrogenase 8 family member A1)
- PLD5 (phospholipase D family member 5)
- MSI2 (musashi RNA binding protein 2)
- TSBP1 (testis expressed basic protein 1)
- IPMK (inositol polyphosphate multikinase)
- SEMA6D (semaphorin 6D)
- NUMB (NUMB endocytic adaptor protein)
- SLC1A1 (solute carrier family 1 member 1)
- SLC25A52 (solute carrier family 25 member 52)
- SLC2A13 (solute carrier family 2 member 13)
- STEAP1 (STEAP family member 1)
- KCNK13 (potassium two pore domain channel subfamily K member 13)
- FBXO15 (F-box protein 15)
- ZFPM2 (zinc finger protein, FOG family member 2)
- RGS2 (regulator of G protein signaling 2)
- EMP1 (epithelial membrane protein 1)
- ADAMTS7 (ADAM metallopeptidase with thrombospondin type 1 motif 7)
- RTP5 (receptor transporter protein 5 (putative))
- CDH9 (cadherin 9)
- SPATA7 (spermatogenesis associated 7)
- IFT88 (intraflagellar transport 88)
- PRKCA (protein kinase C alpha)
- AGBL1 (AGBL carboxypeptidase 1)
- PRICKLE2 (prickle planar cell polarity protein 2)
